MKNK1 human kinase ARCHS4 coexpression
Homo sapiens, Enrichr library ARCHS4 Kinases Coexp

Set type: genes whose expression correlates most with the named gene across public RNA-seq samples
Resource: http://amp.pharm.mssm.edu/archs4

Genes (299):
ABCA7, ABTB1, AC018755.18, ADA2, ADAM8, ADAP2, ADCY7, ADGRE1, ADGRE2, ADGRE3, ADGRE5, ADGRG3, ADORA3, AKNA, ALOX5, ALOX5AP, ANKRD13D, AOAH, AP5B1, APBB1IP, APOBEC3A, AQP9, ARAP1, ARHGAP25, ARHGAP26,
ARHGAP27, ARHGAP30, ARHGAP4, ARHGAP45, ARHGAP9, ARL11, ARRB2, ARSA, ATG16L2, BCL3, BCL6, BST1, C11orf21, C19orf38, C1QC, C3AR1, C5AR1, C5AR2, CARD8, CASP4, CCDC88B, CCR1, CCR5, CD14, CD163,
CD180, CD300A, CD300LB, CD4, CD53, CD68, CD84, CDC42SE1, CEACAM3, CFLAR, CFP, CHFR, CHST11, CLEC12A, CLEC4E, CLEC7A, CMKLR1, CORO7, CPPED1, CSF1R, CSF2RA, CSF2RB, CSF3R, CTD-3088G3.8, CTSB,
CTSS, CTSZ, CXCL16, CXCR1, CXCR2, CYBA, CYBB, CYBC1, CYTH4, DEF6, DENND3, DOCK2, DOCK8, DOK3, DPEP2, DYSF, EFHD2, EMILIN2, EVI2B, FAM157A, FAM78A, FCAR, FCER1G, FCGR1A, FCGR1BP,
FCGR1CP, FCGR2B, FCGR2C, FCGR3A, FCGR3B, FCGRT, FERMT3, FFAR2, FGD2, FGD3, FGR, FKBP15, FMNL1, FPR1, FPR2, FPR3, FRAT1, GBGT1, GLIPR2, GLT1D1, GMIP, GPSM3, GRN, HCK, HCLS1,
HK3, HLA-B, HLA-E, HRH2, ICAM3, IFI30, IFITM2, IFNAR2, IGSF6, IL17RA, IL1R2, IL6R, IRAK3, IRF5, IRF9, ITGAM, ITGAX, ITGB2, JAK3, JAML, KCNE3, KCNQ1, KLHL33, LAIR1, LAPTM5,
LCP1, LCP2, LGALS9, LILRA1, LILRA2, LILRA5, LILRA6, LILRB1, LILRB2, LILRB3, LILRB4, LILRB5, LITAF, LLNLF-173C4.2, LRCH4, LRRC25, LSP1, LST1, LYN, MAN2B1, MCEMP1, MEFV, MLKL, MMP25, MNDA,
MOB3A, MPEG1, MS4A6A, MS4A7, MSRB1, MX2, MXD1, MYD88, MYO1F, MYO9B, NADK, NAGK, NAIP, NBEAL2, NCF1, NCF1B, NCF1C, NCF2, NCF4, NCKAP1L, NFAM1, NINJ1, NLRC4, NLRP12, NOD2,
NPL, OR52K3P, OSCAR, P2RY13, PADI4, PARVG, PIK3CD, PIK3R5, PILRA, PLCB2, PLEKHM1, PLEKHM1P1, PLEKHO2, PPM1M, PPP1R18, PRAM1, PRKCD, PROK2, PSD4, PSTPIP1, PTAFR, PTPN6, PTPRJ, R3HDM4, RASGRP4,
RENBP, RGS19, RHBDF2, RHOG, RIN3, RIPOR2, RNASET2, RNF149, RNF166, RP11-120K18.3, RPS6KA1, RTEL1P1, SASH3, SECTM1, SELL, SELPLG, SEMA4A, SH3BP2, SHKBP1, SIGLEC10, SIGLEC14, SIGLEC5, SIGLEC7, SIRPA, SIRPB1,
SIRPB2, SLC11A1, SLC12A9, SLC15A3, SLC43A2, SLC7A7, SLCO2B1, SMAP2, SNX20, SPI1, SQOR, STAB1, STAT6, STK40, STX11, STXBP2, SYK, TBXAS1, TCIRG1, TEPSIN, THEMIS2, TIPE2, TLR1, TLR2, TLR4,
TLR5, TLR6, TLR8, TMEM71, TNFRSF10C, TNFRSF14, TNFRSF1B, TNFSF13, TREM1, TREM2, TREML3P, TRPM2, TYMP, TYROBP, VASP, VAV1, VNN2, VSIG4, VSIR, WAS, WIPF1, ZBP1, ZDHHC18, ZNF467
